Gene list: endodeoxyribonuclease activity, producing 5'-phosphomonoesters (GO:0016888)
Species: Drosophila melanogaster
Database: FlyEnrichr library GO Molecular Function 2018
Set type: genes annotated to a Gene Ontology molecular function

Genes (11):
CG6171, Dcr-1, Dcr-2, Dna2, Fen1, Gen, mus201, mus312, RpLP0, Rrp1, tos
